Short-Chain 3-Hydroxyacyl-CoA Dehydrogenase Deficiency (SCHAD)
Mus musculus, PathWhiz, Enrichment Map gene sets

Identifier: PW000544
Note: members projected from human orthologs

Genes (7):
- Acads (acyl-Coenzyme A dehydrogenase, short chain)
- Acat1 (acetyl-Coenzyme A acetyltransferase 1)
- Echs1 (enoyl Coenzyme A hydratase, short chain, 1, mitochondrial)
- Hadh (hydroxyacyl-Coenzyme A dehydrogenase)
- Hsd17b10 (hydroxysteroid (17-beta) dehydrogenase 10)
- Acaa2 (acetyl-CoA acyltransferase 2)
- Acadl (acyl-Coenzyme A dehydrogenase, long-chain)
